Gene set: hsa-miR-548d-3p
Species: Homo sapiens
Database: Harmonizome dataset TargetScan Predicted Conserved microRNA Targets
Link: http://www.targetscan.org/cgi-bin/targetscan/vert_70/targetscan.cgi?mirg=hsa-miR-548d-3p
Set type: microRNA
Association: target gene-microRNA associations predicted using conserved miRNA seed sequences
Measurement: association by computational motif search

Genes (952):
RSRC1, BCL9L, GCFC2, DPYSL2, NUP98, FAT1, ZBTB22, SOST, PRDM4, GLG1, LOXL1, YBX1, ZBTB39, GRIK2, ERP44, PCDH20, DNAL4, RSBN1, SGCZ, UBE2H, HPSE, PSD3, USP24, MSR1, THAP11,
PLAGL2, EDIL3, GORAB, ERBIN, SIAH2, PA2G4, DOCK9, GNA11, ING3, DIS3L2, GOLM2, HDGFL2, MAFB, SPAST, IRX2, SLC71A2, MSI1, CSNK2B, HNRNPC, SBK1, RGMA, VAV2, DMD, BAG3, TTC28,
TNFAIP2, CRY1, WEE2, CELSR2, FYTTD1, PCDH11Y, KDM7A, ELAVL1, UBE2D1, USP1, AGPAT3, CCZ1B, YWHAZ, WWTR1, TMEM131, SRSF7, SSR1, INTS13, RBM4, MBTD1, MOB4, SLC18A2, TRIM28, RTN1, RBM14-RBM4,
UNC5D, STXBP4, AGPAT1, CCND2, LRRN1, SRRM2, DDX6, HSPE1-MOB4, PXDN, LAMTOR1, PACSIN2, NCBP1, EVA1A, DCAF10, MYLK, SEMA6D, USP16, CYTH1, TTYH2, LRFN3, SUPT16H, RGS7BP, DDX5, DOCK10, TUT7,
CARF, JPT1, EIF4H, LMNB2, ZNF189, RABEP1, DGCR2, TMEM128, STX16, RBM17, XPR1, ADISSP, PITPNM3, CCAR2, DCP1A, ATP1A1, CCNYL1, LMNA, GRIA1, NEDD9, FAM222B, CCSAP, ZCCHC14, TAMALIN, MYEF2,
BACH2, ANKRD28, RIMKLA, CD47, DNMT3B, CNTRL, GRAMD2B, ZCCHC8, RBMS2, SERP1, SETBP1, GRIA2, MEX3C, PUM1, PRUNE2, JUP, FCRLB, TSPAN3, ZNF207, ARX, STAT3, MACROD2, STRIP1, DNAJB11, SLC38A1,
NUMA1, MTMR1, NUCLEOLIN, RSKR, ATP13A3, FOXD3, PELI2, SIPA1L3, ABI2, SPIN1, CDC42BPB, ARID3A, CCDC68, MAB21L1, MTCL2, SGK1, M6PR, SAP130, BCR, POU3F1, HNRNPD, EFNB2, VASN, RUBCNL, NCAPG,
SDK1, JUND, SORCS1, FAM168A, HUWE1, TRA2B, MARCHF4, CYLD, IER5, TADA3, SCYL2, CPEB2, YBX3, BMPR1A, SHANK3, AMPH, CLINT1, SH3BP4, EIF4G2, CDK5R1, BTRC, USP2, DCUN1D4, EFEMP1, PPM1G,
SMARCC1, WAPL, MARCKSL1, GOLGA1, RNFT2, TOP2B, CBFA2T2, EMP2, MORF4L2, ABHD10, MUS81, AEBP2, RAB11B, PLXNA2, PFN1, OTX2, PITPNB, LEPROTL1, INO80D, ARHGAP42, CRACD, CDKN1B, RNF44, CEP57, SIRAL1,
KRAS, BCL2L11, PPP3R1, UBL3, CELSR1, ISL1, EXTL3, INPP5K, RBBP4, MLLT1, TMEM97, KMT5B, PAPOLG, ELAVL2, TSPAN18, GRIN3A, HAS3, PRRC2B, KCNJ18, TNRC6B, SLC30A9, NAT14, CD63, RMND5A, CLDN18,
ARF1, MARK1, FMNL2, PPP2R1A, MAPRE1, NR2F2, CHD6, CARMIL1, CAMTA1, TMEM63B, CEBPA, ITPRIPL2, JAG1, VEGFA, BLOC1S2, CMTM6, RAD51, TCF3, C2orf69, RBMS3, PSMD12, PCDH10, BDNF, MED1, SLC7A14,
PEG3, CISD3, TCF7L2, FGF8, EYA3, CRLS1, USP37, PLPPR5, KDM4A, GPR173, PRKAA1, ZC3H12B, HNRNPA3, CAB39, PPP1R14B, H1-0, OCIAD1, CDC42BPA, SCARB2, EPB41L4B, STIM2, RICTOR, GPR3, EIF4B, NFIA,
EHMT1, DENND5B, TBX3, TMCC1, CDH2, ARID1A, USP13, ZFAND5, CREBBP, NHLH2, TSPAN31, EHF, FOSL2, FKBP1A, DDX3X, PDS5A, FGD1, U2SURP, SYT6, CS, SOX4, SLC22A23, GABRA4, TOR1AIP1, KCTD16,
CXCL12, OTUB1, ASF1B, WNT4, ZMYND11, NTN4, PDXDC1, NCAPD2, VASH2, OXSR1, DYRK1A, EPHB2, MB21D2, GGCX, IGF2BP2, TRIM9, CNOT8, LLGL1, WWC3, CHST1, NRIP1, PCBP1, C2CD2, SLC6A6, TSLIG3A,
HOXC13, ZNF609, PPP1R7, KDM6B, KLF3, RAP1GDS1, TAF4, DYRK2, PCDH9, DNAJB1, GABBR2, FIGNL2, RBM22, FSTL4, ANO8, DNMT1, PLXNA4, LZTS1, PIM1, MFAP2, ACSL4, DACT1, ZNF395, GPR85, COL1A1,
MTA2, LLGL2, PER3, ARK2N, LRP2, RBBP5, NEO1, EFNB1, SEMA4D, COG3, ARHGEF6, AMFR, TGFBR3, PDE10A, RBM14, CARTPT, TLE3, IL6R, LPGAT1, NSFL1C, MATR3, INTS3, RNF38, BSDC1, TMEM64,
DCAF8, ZNF516, UBAC2, PUS7, ZNF365, CDH4, KCNJ12, MIER1, ZNF512B, N4BP2L2, NECTIN4, CNOT7, DLG4, PRMT1, PLEKHB2, CRAMP1, SETD7, MARCHF5, RFX1, CHRM1, IGFBP3, PPP4C, ZNF740, SCAI, DCBLD2,
PPP1R1A, ATXN7L3, MGA, KDM2A, HDGFL3, KIAA2013, TET2, R3HDM2, BBS5, DNAJC11, UPF1, GRK2, RHOBTB3, ALMS1, STK24, PPP1R16B, TSC1, KANSL1, CPEB4, KPNA6, NOTCH1, ADGRA2, PPP2R2D, TTC14, EMSY,
PDZD4, CDH10, RBM20, CDKN2D, KMT2D, B3GAT1, SCAF8, ZMYND8, GIGYF1, NACC2, SLC2A1, PITPNM2, ARCN1, RAB27B, ST8SIA3, NFYA, CBX3, SCAF4, GEM, EEF1A1, RAF1, NEGR1, CNPPD1, CASP6, COL4A5,
C1QL2, SLC25A44, FAM76A, CSMD1, TAOK1, ERBB3, KCMF1, CYP26B1, DCAF12, HMGB1, RNF6, EEIG1, NSMCE4A, ARFGEF3, SHISAL1, MAP3K3, ARHGAP39, SOBP, DMRTB1, FAM107B, CNPY2, TSPAN9, STK38L, LRCH1, GLYR1,
DIP2A, PTBP1, TOMM70, TBC1D22B, HAPLN3, ERBB2, SETD1B, PUM2, KMT5A, KLHL15, PIK3R1, SAMD4B, IP6K1, HDGF, RBFOX2, PSMA2, USP25, RBM26, PPFIA1, ZNF469, CLUH, PPP4R3A, HERPUD2, MED12, SNRPD1,
SMC5, IKZF2, RALY, GRM4, TENM2, GNG12, LIFR, TCF7L1, ZBTB7C, GRB2, FUBP1, METTL9, B3GALNT2, BTG2, NRAS, MRPL49, BICD2, PRC1, IL11, USP7, SLC35A3, DNAJB5, OTUD3, DACH1, PGR,
ASH1L, SLC35D1, CTDP1, DBI, SAR1B, TENM1, CCNA2, MIMS2, NWD2, REV1, SLC23A2, AMBRA1, SHC3, TMEM106C, BTG3, NKAIN1, PHF23, ANKRD13C, ACSL3, HMGXB4, SMARCD1, VTI1A, RAB1B, HAND1, DUS4L,
H3-3A, COQ10A, CNEP1R1, YPEL1, RPS6KA3, METAP1, PALS1, GATA2, TIAM1, TMEM33, PDIK1L, SPPL3, PIK3R3, FYRD1, JARID2, MAPK6, TBP, NSD2, GRIN2D, ATP11A, RIMBP2, PANK4, PTPN14, ZFY, KLF12,
KIAA0408, ZMYM2, PPARD, MKRN3, SIDT2, DNAAF9, PROSER1, HDAC3, KMT2C, IPO8, TBC1D2B, MED13, MGRN1, RAB35, GRIA4, ANKH, NETO1, SSH2, SSU72, CIZ1, FGFR3, AFF3, HCFC1, HNRNPDL, WDR37,
RAC1, EGR3, MRS2, IFRD1, RBM27, NUFIP2, AZIN1, SYT1, SSR3, NKX2-1, XYLT1, ZBTB46, CNNM2, PKN1, TOX3, PTMS, CPNE8, DDA1, ZZEF1, ZNF384, TRERF1, LSM8, MARCHF6, SINHCAF, PAG1,
NCOR1, PTPRE, ARL6IP6, PCSK2, BMP3, ZNF436, TESC, ARL8A, RBPJ, NFAT5, MARK4, ACVR2A, ETF1, VMA12, HBEGF, MLH3, STRN3, APH1A, UBXN4, TLNRD1, SLF2, KHSRP, SLC35C1, ADGRB3, IFFO2,
FZD3, SNCA, SNX9, ZMYM3, TBR1, MTMR12, RARA, ZBTB8B, BCL2L1, PTPRJ, RUNX3, CANX, PPARGC1B, BRINP3, PAPPA, KIF26A, FBXO11, MRGBP, HIP1, ALKBH5, MAF, NCOA3, GLRA3, SPICE1, ANO4,
HOXA3, PTPN5, HMGN3, RCAN2, MICAL3, GTPBP1, PTBP2, INSYN2A, GPD2, ARMC8, TXNDC15, TBL1X, PSME3, PCMTD1, ZFR, SFMBT1, BMAL1, MOB1B, SOWAHA, ILF3, FOXP2, MAP2K4, PTBP3, MCL1, IGFBPL1,
CXCL14, ATRNL1, INPP5F, RAB3GAP1, FBXO21, ACVR2B, ZSWIM6, KCNJ2, ABLIM2, ITM2C, ARAP2, SMURF1, DOCK3, ZFYVE16, ANP32A, DCLK1, GNAI3, ZMIZ1, FHDC1, SOX6, LRATD2, VSIG10, CTNND1, FOXJ3, GSE1,
C21orf91, MFN1, NPAS3, PARP8, TM9SF3, SV2A, GNG2, CTBP1, CNTN2, SF3B3, AFAP1, ZBTB33, RBM33, CELF2, NUDT11, PDAP1, NOTCH2NLA, SHB, PIGA, DMRTA2, NAB1, RORB, MAML3, LYRM7, QTMAN,
ARID4A, UGDH, PPP1R21, TMEM65, SATB1, GRAMD4, SHMT2, ERG28, PSIP1, SDC1, CFAP44, KPNA4, UBE2R2, CPEB1, LSM12, FAM76B, COPS2, ZNF618, LIN7C, SMARCAD1, HSPB7, HNF4G, MID2, DTNA, TRAF7,
PNPLA4, OTUD7B, CSNK1A1, MARCHF3, TOP1, OTX1, HELZ, PKIA, NOTCH2, DCAF11, CREB5, SKI, GID4, ATXN7L1, RNF2, PRRC2C, PGPEP1, LONRF2, MYNN, PSMB2, DDHD1, STX7, RIMS1, RFT1, MTX3,
NEK7, STARD13, SEZ6L, DNAL1, LCORL, TAFA5, MAPK1, TVP23C, PDE6B, C1orf21, BNC2, RBMS1, SAMTOR, UNKL, FAM204A, ATRX, ELK1, KMT2A, SLC24A2, NAMPT, KLHL6, FOXN3, GDF6, MTDH, CNBP,
ERLIN2, NOVA1, ZDHHC8, ATRN, DTX4, ZEB1, SPRY4, MAPKBP1, MTMR4, CUL3, FECH, MAFG, DPY19L3, SEC62, MAP3K2, NAA15, ATAD2B, WNT5A, RASGRF1, NUS1, ZBTB21, VEZF1, ANTXR2, KDM5A, PPP1CB,
MED13L, ZNF248, SELENON, ALCAM, PPP3CA, SLC12A2, ZBED4, FLI1, HCFC2, NMT2, AMOTL2, USP46, PHF21B, SECISBP2L, CPSF6, MARCKS, UBE2W, ZC3H12C, NDST1, TBC1D15, SYNCRIP, ZNF148, H3-3B, RNF150, PLCXD3,
PRKCA, ARID2, RAB22A, PPARGC1A, WNK3, HAPSTR1, DIP2B, ACVR1B, MEX3A, LRATD1, STRN, CLTC, CCND1, TFEC, ENAH, MLLT6, STX11, LRAT, E2F3, TRAPPC10, GSK3B, VANGL2, BPNT2, SLAIN2, STRBP,
TSHZ2, ADARB1, SMAD2, DUSP16, ATP2B2, PRTG, PANK1, HLF, KPNA1, CNOT6L, LRRC15, NEBL, HDAC4, GJC1, MACC1, MTCL3, MBNL1, KCTD10, SNX27, TMOD2, HIF1AN, SYNPO2, ANKRD52, DNAJC18, SPRED1,
ONECUT2, NAV2
